Set: propylthiouracil CTD 00006638
Species: Homo sapiens
Database: Enrichr library DSigDB
Set type: genes related to a drug: targets, kinase assay hits, perturbation signatures and literature links
Resource: http://tanlab.ucdenver.edu/DSigDB/DSigDBv1.0/

Genes (21):
TAS2R38, ESR1, ITGB5, MPO, DIO1, KLF9, CYP2D6, CTSB, CYP1A2, ZNF676, TG, PRB1, CYP2C19, ID3, CCL2, TPO, ID2, LRP2, CA6, TBX3, CYP2C9
